immunodeficiency 17
Xenopus tropicalis, Alliance of Genome Resources disease annotations

A T cell deficiency characterized by partial T-cell lymphopenia with normal numbers of B and NK cells and highly variable clinical severity that has material basis in homozygous or compound heterozygous mutation in the CD3G gene on chromosome 11q23.3.

Identifier: DOID:0111973
Synonyms: CD3-gamma deficiency; CD3 Gamma Deficient; CD3G-RELATED CONDITION; COMBINED IMMUNODEFICIENCY DUE TO CD3GAMMA DEFICIENCY; IMD17; immunodeficiency 17, CD3 gamma deficient
Parent terms: is a autosomal recessive disease; is a T cell deficiency
Evidence codes: IEA electronic annotation

Associated genes (1):
- cd3g (CD3g molecule): implicated via orthology, IEA based on CD3G (Hsa)
